Therapeutic Target Database, clinical trial target

Drugs by highest clinical status
Phase 2: Stannsoporfin (inhibitor)
Investigative: 2-Phenylheme (inhibitor); Biliverdine Ix Alpha (inhibitor); Verdoheme (inhibitor); Tin protoporphyrin (inhibitor); 1-(adamantan-1-yl)-2-(1H-imidazol-1-yl)ethanone (inhibitor); 12-Phenylheme (inhibitor); 2-Propanol, Isopropanol (inhibitor); Formic Acid (inhibitor); Heme (inhibitor)

Function: Heme oxygenase cleaves the heme ring at the alpha methene bridge to form biliverdin. Biliverdin is subsequently converted to bilirubin by biliverdin reductase. Under physiological conditions, the activity of heme oxygenase is highest in the spleen, where senescent erythrocytes are sequestrated and destroyed. Exhibits cytoprotective effects since excess of free heme sensitizes cells to undergo apoptosis.
EC number: EC 1.14.14.18
Class: Paired donor oxygen oxidoreductase
Synonyms: HO1; HO-1; HO
Gene: HMOX1
Target: Heme oxygenase 1 (HMOX1)
